# rno-miR-323-5p

Organism: Rattus norvegicus
Source: miRDB v6.0
Method: targets predicted by MirTarget, scored from 50 to 100; a score above 80 is most likely real

Predicted targets, score 80 to 90 (25):
- Bmerb1 (bMERB domain containing 1)
- Clptm1 (CLPTM1 regulator of GABA type A receptor forward trafficking)
- Ddb1 (damage-specific DNA binding protein 1)
- Dnase1l1 (deoxyribonuclease 1-like 1)
- Emp1 (epithelial membrane protein 1)
- Eno2 (enolase 2)
- Foxp4 (forkhead box P4)
- G6pc3 (glucose 6 phosphatase catalytic subunit 3)
- Glycam1 (glycosylation dependent cell adhesion molecule 1)
- Got1 (glutamic-oxaloacetic transaminase 1)
- Il6st (interleukin 6 cytokine family signal transducer)
- Mapre2 (microtubule-associated protein, RP/EB family, member 2)
- Meis3 (Meis homeobox 3)
- Mlph (melanophilin)
- Mxd4 (Max dimerization protein 4)
- Nkx2-1 (NK2 homeobox 1)
- Nr4a3 (nuclear receptor subfamily 4, group A, member 3)
- Nsd2 (nuclear receptor binding SET domain protein 2)
- Ppif (peptidylprolyl isomerase F)
- Rap1gds1 (Rap1 GTPase-GDP dissociation stimulator 1)
- Rbbp4 (RB binding protein 4, chromatin remodeling factor)
- Sat1 (spermidine/spermine N1-acetyl transferase 1)
- Ube2m (ubiquitin-conjugating enzyme E2M)
- Xkr4 (XK related 4)
- Xkr6 (XK related 6)

Predicted targets, score 90 to 100 (11):
Atp1a2 Bbs4 Col5a2 Gnal Lrp2bp Mark4 Mylk2 Nup160 Serpinb8 Tssk2 Wdr26
